Organism: Schizosaccharomyces pombe
Source: PomBase single-locus phenotype annotations

Genes whose perturbation gives this phenotype (10):
- atg1 (autophagy serine/threonine protein kinase Atg1): atg1delta (deletion, Other) PMID:17295836
- atg13 (autophagy-associated protein kinase regulatory subunit Atg13): atg13delta (deletion, Other) PMID:17295836
- epr1 (ATPase co-chaperone protein): epr1delta (deletion, Western blot assay) PMID:41917004
- isp6 (vacuolar serine protease Isp6): isp6delta (deletion, Substance quantification) PMID:16550352; isp6delta (deletion, Other) PMID:17295836
- par1 (serine/threonine protein phosphatase PP2A regulatory subunit B-56 Par1): par1delta (deletion, Western blot assay) PMID:32361273
- pqr1 (ubiquitin-protein ligase E3): pqr1delta (deletion, Western blot assay) PMID:34147496
- rpn12 (proteasome regulatory particle lid subunit RPN12): mts3-1 (unknown, Not assayed or wild type, Western blot assay) PMID:38051102
- rum1 (CDK inhibitor Rum1): rum1delta (deletion, Western blot assay) PMID:32361273
- srw1 (substrate-specific mitotic G1 APC coactivator Srw1/Ste9): srw1delta (deletion, Western blot assay) PMID:32361273
- tif211 (translation initiation factor eIF2 subunit alpha): tif211-S52A (amino_acid_mutation, Not assayed or wild type, Western blot assay) PMID:23687372

Phenotype: decreased protein degradation during nitrogen starvation
A cellular process phenotype in which the occurrence of protein degradation is decreased when the cell is subject to nitrogen starvation.
Identifier: FYPO:0002798
Synonyms: decreased protein catabolic process during nitrogen starvation; decreased protein catabolism during nitrogen starvation; decreased protein degradation during nitrogen depletion; decreased protein degradation during nitrogen deprivation; reduced protein degradation during nitrogen starvation
Parent terms: is a abnormal protein degradation during nitrogen starvation; is a decreased protein degradation
